Organism: Homo sapiens
Source: ChEA3 tissue library, endocrine glands
Content: genes co-expressed with the factor in samples of this tissue

Co-expressed genes (300):
C7, SHISA8, CBLN4, APOE, LAMC3, SSTR5, DDR2, PDGFD, HAND1, PDZRN3, COQ8A, AOX1, HS6ST1, EPHX1, NXPH1, KCNJ5, GASK1B, HGF, EDNRB, CYB561A3, C3, STEAP4, EMILIN1, C2CD2, HOXC10,
MAP3K5, FOSL2, TBC1D4, KCNK2, MOXD1, SLC40A1, NDRG4, KCNQ1, BABAM2, KCNK3, ADAMTSL2, DNER, MYO7A, RAPGEF4, PGM5, VTN, SLC47A1, C1RL, SREBF1, SCD5, LY6D, PENK, ASTN1, SLC16A9, FBLN5,
ADGRV1, SERPINA5, FAM163B, MTRNR2L12, PLCXD3, GATA6, RUNDC3B, COBLL1, CELA1, SLC23A2, GOLM1, MRPS36P4, MRAP2, ZNF444P1, STAT5A, AKR1B1, SORCS3, CD14, HTR2B, PDGFRA, GNS, RGS7BP, FAM43B, AVPR1A, ABCB1,
RBM22P3, ALAS1, SH3RF3, ALAD, SEZ6L, NFASC, NEURL1B, DDB1, CTSD, AC138472.4, PRKCA, TBX20, SLC6A2, ZNF275, FHL5, ALKAL2, NPTX2, DNAI3, ATP2B3, KLHL4, TCAF1P1, VAT1L, FERMT1, ST3GAL4, PHACTR2,
SPON1, VEGFD, CNTN1, MTRNR2L1, ADRA2C, FADS2, CSDC2, HSD3BP2, AP2A1, RNF144A, GHSR, RGN, ABCA8, CHGB, TPD52L1, CCN3, C1R, MINAR1, CYP11B1, LRRTM3, CCDC69, C11orf96, NRCAM, MTRNR2L8, C4B,
ALDH2, CAMK1, WNK3, KCTD3, SPON2, HEPH, APCDD1, MTRNR2L2, PHYHIP, STAB1, RORA, GRID2, BMPR2, SERINC5, CYP17A1, KCNN2, PIRT, ALDH1L1, TSHZ2, EVX1, CYP11B2, DPYSL2, MYZAP, INSM1, RP11-386I14.2,
CCN4, NR5A1, NID1, CALN1, IGSF11, GPC1, AADAC, A2M, NTSR2, SLC37A2, H6PD, PIK3R2, DHCR24, LUM, HOXA10, RP11-367O10.1, RDX, TBX3, PEBP1, RNF150, C4BPAP2, SEMA6A, RERG, RP11-3B12.4, RP11-485B17.10,
ITGA8, CHRNA3, SEPTIN4, RAB31, FBXL7, KIF26A, ITGA1, TMEM150C, DEXI, SDC3, PID1, PPP1R3G, OR8S21P, AGTR1, VEPH1, HSD3B2, KNDC1, SLC46A1, S1PR3, GPAM, ATRNL1, CREBL2, PALM2AKAP2, FNDC9, CYP21A2,
KCNK9, PLD1, AGFG2, ADRA2B, NEUROD4, RP11-1113L8.2, CTSF, C1orf21, NEK7, ST8SIA3, NADK, OR52P2P, RIMS2, RP11-611O2.6, CILK1, C2orf69P2, CEACAM16, PLXNB3, GPIHBP1, SLITRK4, MINPP1, LRP1, FBXO21, ANKS1A, SHC3,
ADGRA1, LDHBP3, CCDC177, ASB13, PTX4, INMT, VSIG4, TMEM200C, PGR, ABCC3, PLSCR4, NHERF1, ALDH3A2, NUDT4, ATP10A, LRRC32, TLR4, ERN1, AC009336.19, MTND3P1, CACNG3, AC000041.10, MVP, ADH1B, BCL2L10,
SFRP5, SNAP47, COLEC11, CALY, BCAN, KCNA4, AS3MT, CRHBP, GALM, SLC35F5, NR2F1, HSPG2, WNT6, IGSF10, DCN, PDGFRB, DPEP1, SRPX, CACHD1, ABCA1, ADCYAP1R1, TMOD1, SELENOP, GKN1, STAR,
TLN1, CYB5B, HEYL, ABHD2, SLC1A4, HIC1, GTF3AP2, CNR1, MAP3K15, CTD-2521M24.10, GAREM1, C14orf132, SLCO2B1, PPM1E, C1QTNF1, SLC9A3P3, SMARCD2, QPCT, HOXB6, RP11-578F21.10, IL27, PLCL2, BBLN, FREM1, PLPP1

Transcription factor: KLF14 (KLF transcription factor 14)
